Gene list: regulation of peptidyl-threonine phosphorylation
Species: Homo sapiens
Database: Harmonizome dataset GO Biological Process Annotations 2015
Description: Any process that modulates the frequency, rate or extent of peptidyl-threonine phosphorylation. Peptidyl-threonine phosphorylation is the phosphorylation of peptidyl-threonine to form peptidyl-O-phospho-L-threonine. (Gene Ontology, GO_0010799)
Link: http://amigo.geneontology.org/amigo/term/GO:0010799
Set type: biological process

Genes (27):
WNT5A, TGFB1, WNK3, GCG, AXIN1, BMP7, SIRT2, PHIP, PLK1, CAB39, SPRY2, RIPK2, SPRED2, SPRED1, CEMIP, PRKAG2, INPP5K, GSK3A, SMAD7, EGF, DMTN, CHI3L1, GSK3B, DDIT4, PPEF2,
PARD3, MAPK1
